# Acardia

Organism: Homo sapiens
Source: Enrichr library Rare Diseases AutoRIF Gene Lists
Set type: genes associated with a disease
Resource: https://amp.pharm.mssm.edu/geneshot/

Genes (12):
- ACE (angiotensin I converting enzyme)
- ANG (angiogenin)
- BAD (BCL2 associated agonist of cell death)
- CFP (complement factor properdin)
- F2 (coagulation factor II, thrombin)
- GATA4 (GATA binding protein 4)
- GATA6 (GATA binding protein 6)
- LTA (lymphotoxin alpha)
- MAL (mal, T cell differentiation protein (MAL blood group))
- POLE (DNA polymerase epsilon, catalytic subunit)
- SACS (sacsin molecular chaperone)
- SRY (sex determining region Y)
